Structure: adult inner optic chiasma giant glial cell
Species: Drosophila melanogaster
Database: Alliance of Genome Resources curated wild-type expression
Description: Large glial cell of the inner optic chiasm of the adult optic lobe, between the proximal medulla and lobula complex. It extends many cytoplasmic processes that enwrap fiber bundles at and near the sites of axonal intersection (Tix et al., 1997). These cells have an elongated sheet-like morphology and they send long projections into the three neighboring neuropil regions (Kremer et al., 2017). There are around 40 inner optic chiasma glial cells per optic lobe (Kremer et al., 2017).
Identifier: FBbt:00100527
Synonyms: adult inner chiasmal glial cell; adult inner optic chiasm giant glial cell; adult inner optic chiasm large glial cell; adult XGI
Parent terms: is a adult synaptic neuropil ensheathing glial cell; is a adult primary neuropil glial cell; is a adult optic chiasma glial cell

Genes expressed here (20):
- alrm (astrocytic leucine-rich repeat molecule): (adult stage, in situ reporter) PMID:22351615
- hoe1 (hoepel1): (adult stage, in situ reporter) PMID:29909983
- nrv2 (nervana 2): (adult stage, in situ reporter) PMID:19428365
- Ntan1 (N-terminal amidohydrolase 1): (adult stage, in situ reporter) PMID:22351615; (pharate adult stage, in situ reporter) PMID:22351615
- Rab1 (Rab1): (adult stage, in situ reporter) PMID:22844416
- Rab10 (Rab10): (adult stage, in situ reporter) PMID:22844416
- Rab11 (Rab11): (adult stage, in situ reporter) PMID:22844416
- Rab14 (Rab14): (adult stage, in situ reporter) PMID:22844416
- Rab18 (Rab18): (adult stage, in situ reporter) PMID:22844416
- Rab2 (Rab2): (adult stage, in situ reporter) PMID:22844416
- Rab21 (Rab21): (adult stage, in situ reporter) PMID:22844416
- Rab3 (Rab3): (adult stage, in situ reporter) PMID:22844416
- Rab35 (Rab35): (adult stage, in situ reporter) PMID:22844416
- Rab39 (Rab39): (adult stage, in situ reporter) PMID:22844416
- Rab4 (Rab4): (adult stage, in situ reporter) PMID:22844416
- Rab5 (Rab5): (adult stage, in situ reporter) PMID:22844416
- Rab6 (Rab6): (adult stage, in situ reporter) PMID:22844416
- Rab7 (Rab7): (adult stage, in situ reporter) PMID:22844416
- Rab8 (Rab8): (adult stage, in situ reporter) PMID:22844416
- RabX6 (RabX6): (adult stage, in situ reporter) PMID:22844416
